SHANK2 (Homo sapiens): relations recorded in MSigDB transcription factor motif sets

SHANK2 has its expression controlled by CREB1; ELK1; FOXQ1; GTF2A1; GTF2A2; IRF1; JUN; KLF12; MAFG; MAZ; MEIS1; MIF; MYOD1; TCF3; YY1.